# Intracranial hemorrhage

Organism: Homo sapiens
Source: Enrichr library PheWeb 2019
Set type: genes mapped to variants associated with a trait
Resource: http://pheweb.sph.umich.edu/

Genes (14):
- BRMS1L (BRMS1 like transcriptional repressor)
- ATG16L2 (autophagy related 16 like 2)
- PKN2 (protein kinase N2)
- RP11-89N17.1
- MAP4K3 (mitogen-activated protein kinase kinase kinase kinase 3)
- FBXO9 (F-box protein 9)
- ATP10A (ATPase phospholipid transporting 10A (putative))
- MAP3K7 (mitogen-activated protein kinase kinase kinase 7)
- ARPP21 (cAMP regulated phosphoprotein 21)
- C1D (C1D nuclear receptor corepressor)
- DYRK1A (dual specificity tyrosine phosphorylation regulated kinase 1A)
- SSTR1 (somatostatin receptor 1)
- MTCL1 (microtubule crosslinking factor 1)
- PRR16 (proline rich 16)
